single-stranded RNA binding
Homo sapiens, miEAA, miRPathDB GO Molecular function mature

microRNAs (41):
hsa-let-7a-5p, hsa-let-7b-5p, hsa-miR-101-3p, hsa-miR-125b-5p, hsa-miR-1286, hsa-miR-144-3p, hsa-miR-148a-3p, hsa-miR-148b-3p, hsa-miR-149-5p, hsa-miR-152-3p, hsa-miR-15b-5p, hsa-miR-16-1-3p, hsa-miR-184, hsa-miR-186-5p, hsa-miR-194-5p, hsa-miR-19a-3p, hsa-miR-19b-3p, hsa-miR-218-5p, hsa-miR-3115, hsa-miR-3191-5p, hsa-miR-323a-3p, hsa-miR-328-3p, hsa-miR-3680-3p, hsa-miR-3688-3p, hsa-miR-424-5p,
hsa-miR-4440, hsa-miR-454-5p, hsa-miR-4699-3p, hsa-miR-561-3p, hsa-miR-604, hsa-miR-615-3p, hsa-miR-628-3p, hsa-miR-652-3p, hsa-miR-671-5p, hsa-miR-6828-3p, hsa-miR-7-1-3p, hsa-miR-7-2-3p, hsa-miR-802, hsa-miR-8088, hsa-miR-877-3p, hsa-miR-888-3p
